Compound: PD086069
Species: Homo sapiens
Database: Probes & Drugs

Targets (12):
- ADRA1B (adrenoceptor alpha 1B): biochemical pActivity 7.37
- ADRA1A (adrenoceptor alpha 1A): biochemical pActivity 7.41
- ADRA2A (adrenoceptor alpha 2A): biochemical pActivity 5.55
- HTR2C (5-hydroxytryptamine receptor 2C): biochemical pActivity 6.06
- HRH1 (histamine receptor H1): biochemical pActivity 5.06
- HTR2A (5-hydroxytryptamine receptor 2A): biochemical pActivity 7.51
- DRD3 (dopamine receptor D3): biochemical pActivity 8.29
- HTR1A (5-hydroxytryptamine receptor 1A): biochemical pActivity 7.56
- DRD2 (dopamine receptor D2): biochemical pActivity 8.8
- ADRA2B (adrenoceptor alpha 2B): biochemical pActivity 6.29
- DRD4 (dopamine receptor D4): biochemical pActivity 8.28
- ADRA2C (adrenoceptor alpha 2C): biochemical pActivity 6.84
